# Intermediate maple syrup urine disease

Organism: Homo sapiens
Source: Orphanet rare diseases and associated genes

Intermediate maple syrup urine disease (intermediate MSUD) is a milder form of MSUD characterized by persistently raised branched-chain amino acids (BCAAs) and ketoacids, but fewer or no acute episodes of decompensation.

Associated genes (4):
- PPM1K (protein phosphatase, Mg2+/Mn2+ dependent 1K): disease-causing germline mutation(s), PMID:23086801
- DBT (dihydrolipoamide branched chain transacylase E2): disease-causing germline mutation(s) (loss of function), PMID:20301495
- BCKDHB (branched chain keto acid dehydrogenase E1 subunit beta): disease-causing germline mutation(s) (loss of function), PMID:20301495
- BCKDHA (branched chain keto acid dehydrogenase E1 subunit alpha): disease-causing germline mutation(s), PMID:20301495

Identifier: ORPHA:268162
Parent terms: is a Maple syrup urine disease
